Organism: Homo sapiens
Source: Harmonizome dataset GO Biological Process Annotations 2023
Set type: biological process
Association: gene-biological process associations from curated gene annotations
Measurement: association by literature curation

Genes (79):
ACE, ACHE, ADAMTS13, AMDHD2, ANPEP, BCHE, BCKDK, CAPN3, CASP3, CASP7, CHEK2, CLN5, CLN6, CLN8, CPQ, CTRL, CYP2D7, CYP3A4, CYP3A5, DAB2IP, DENND3, ELANE, ENPEP, ENPP2, ERAP1,
ERAP2, ETFA, ETFB, FMO1, GGACT, GNPDA1, GNPDA2, HOGA1, HTRA2, IDE, IL4I1, LIPC, LNPEP, LOC440434, LRSAM1, LTA4H, LVRN, MAGEA2, MAGEC2, MPST, MTOR, NAALADL1, NAGK, NPEPPS, NPL,
PLA2G10, PLA2G15, PLA2G4A, PLA2G5, PLA2G6, PLA2G7, PNLIPRP2, PNPLA8, PPT1, PRKN, PRSS16, RAB12, RENBP, RIDA, RIPK1, RNF5, SGPL1, SIAH1, SLC16A3, SLC6A7, SMPD2, SQSTM1, TPP1, TRHDE, TRIM24,
TST, UCHL3, USE1, UTP25

Gene list: organonitrogen compound catabolic process
The chemical reactions and pathways resulting in the breakdown of organonitrogen compound. (Gene Ontology, GO_1901565)
Link: http://amigo.geneontology.org/amigo/term/GO_1901565
